# HOXC9-25013753-NEUROBLASTOMA-BE2-C-HUMAN

Organism: Homo sapiens
Source: Harmonizome dataset ChEA Transcription Factor Targets 2022
Set type: transcription factor
Association: target gene-transcription factor associations from low-throughput or high-throughput transcription factor functional studies
Measurement: association by data aggregation

Genes (1637):
CLEC16A, TOMM5, TBC1D13, MKNK2, COQ4, RGS5, PITRM1, FGFR1OP2, RNF44, CFL1, CINP, RPL24, RAD52, WDFY1, NFKBIA, POLR3G, ZC3H11A, SNRPB, CSDC2, ADAMTS17, THOC5, PSMC6, SPEG, ZNF354B, PNPO,
SNRPE, SUMF2, GLO1, MAP2K6, LANCL1, MED1, DHODH, NOP58, PPAN, TMEM198, TTLL1, ANKMY2, PNPLA6, AFG2B, LMAN2, BBS12, IFI27L1, NIT1, HOXC5, GRN, LIX1, SPRYD4, PSMC4, NR0B2, RPA2,
MRPS24, PRPF40A, HABP4, VPS41, BTF3, MPHOSPH8, TSC1, TMEM184C, UCHL1, SERTAD1, SUPT16H, ZNF107, SF3A3, TUBGCP6, SEPHS2, CPEB2, NSUN3, ZNF304, TBC1D15, ZNF277, GABPA, PDIA4, BECN1, OSGEP, HINT3,
RANBP1, ZNF317, ZNF490, RUFY4, PCDHAC1, ZNF599, WDR47, CCDC39, CDC27, HAND1, CDC20B, BCL9, PAFAH1B3, NUP54, NDUFA13, ZNF622, AQP10, RPL7A, SIRT6, ZCCHC3, HNRNPR, POU2F1, UBL7, CHN1, TRNT1,
ARL13B, SDC1, MTPAP, KDM5C, MAX, ZNF292, PACRGL, GPR85, MRPL20, ZMYND8, SLC22A17, EEF2, IER5L, MFN1, RUFY3, AFG2A, POLE3, ZNF500, NECAP1, RNF115, PXMP4, DCAF4, SUPT4H1, RPL37, DNAJC17,
ANLN, WDR90, CCNC, CTTNBP2NL, BCLAF1, POLR1A, TOMM22, ACAD10, WASL, NRBP1, SNRNP70, CSNK1G3, ZNF862, ALKBH8, CCDC61, B4GALNT1, ZNF169, TYW1B, MRPL55, DAGLB, ZNF133, DDOST, DNAH6, SLC35A3, ZNF234,
ATP6V1G1, MED4, FDX1, NOL7, TASP1, TIAL1, LONP1, ERP44, DGUOK, PIP5K1A, IFIT1, TRA2B, ACYP1, TMOD1, MRPL2, TRIM4, ACBD3, SLC6A15, ZNF707, MMACHC, KCNH1, IER5, TRIOBP, DNAJC9, PGS1,
UBE2B, INTS6, LDLR, TIMM17A, YIF1A, BBX, RXRB, AGFG2, GON4L, BCL2L2, TTC31, SOX4, DLL1, CCDC88A, NOP14, NDUFAF2, RPS15, VPS16, THAP5, ZNF414, RPL26, ZNF649, RAB21, EIF3K, TBC1D19,
ZNF90, TTC4, MAPDA, TAS2R20, COIL, NBN, GFM2, RPL3, PHKG2, ELP4, RPP30, GYS1, DDX47, IFT80, PPP2R2B, DNM1L, GATAD1, BNIP1, TSEN54, ZCCHC8, CCDC159, ARL15, GPKOW, PALB2, CDK15,
SGK1, LEMD3, PKIB, HAUS8, DHRS7B, NUCLEOLIN, RBMS3, CENPP, CEL, PSMB1, PDK2, ACTL6A, NUP93, ZNF563, RPS15A, ZNF267, HMGN3, NFYC, TTC14, TFRC, MRPL27, NUP35, SEC61G, TRIM11, NUDT16,
RBM33, CAT, SHISA4, IMMT, QTRT1, ZNF471, ACTR8, IVD, FKBP10, MBOAT7, SPA17, SIKE1, NMNAT1, SAMM50, ZNF175, CHCHD5, CAB39L, TP53BP1, THAP4, RSBN1, ATG5, NAT10, JUNB, CLDND1, RPS24,
PNP, UHRF2, MED23, RDH11, OSCP1, ZNF268, LRRTM4, SNRPG, ZFYVE27, PIGG, ANAPC13, EID2, BTN3A1, DPH5, MED21, PSMB4, SPNS1, GDAP1, MED10, TCHP, CCT6B, LMO1, KLHL11, ZNF230, SLC25A38,
TMEM135, VAMP4, CLASP2, NOL12, TBL2, ZNF501, ZNF780A, PTPRG, EGR2, KCTD20, NDUFB7, PDP2, ZNF426, PHIP, BAK1, PRMT7, CTH, HOXC9, SNRNP35, GPC2, ZKSCAN1, SUPT5H, ZNHIT6, PAN2, RGS4,
GEMIN7, NUBPL, CDKN2A, WDR4, CCND1, HAUS6, JAK2, CUTA, EXD3, MRPL48, ESD, ARL6, DDX51, WSCD2, RNF216, ZNF493, LMTK2, PRDM8, MPDU1, MCFD2, MRPL12, TSLIG3B, ZNF775, DGCR6L, CDC73,
HDX, SPHK2, ZC3HC1, ZNF773, FNIP1, NOSIP, FBXW9, NDP, STAMBP, CCDC86, TIPIN, PML, ZNF419, ZNF678, ZNF555, PGBD2, ZWINT, ZZZ3, FIGNL1, RSRC2, ZNF737, TMEM102, NSUN4, RPL10A, DNAJC11,
PRPF38B, SKP2, AKIRIN1, PSMC1, NR2C1, NDUFA9, SSR2, ANGPT2, SLC5A6, GNE, TUBGCP5, SNAP25, BUB3, LHX5, SLC35B4, ZNF774, MRPL53, IFT56, LONP2, ATP6V1D, PYCR2, HSBP1, CTU1, CSRP3, RBM43,
RPL17, ASB6, TYW2, FAM161B, APBA3, DHX36, GPATCH4, PLXNA2, MAP3K7, TOMM20, PSMB5, RAB2B, SNIP1, ZBTB49, LARP4, NUDT21, CDKAL1, FNTA, DUSP6, NAGPA, CPLX2, TRIM59, MRPL18, LRRIQ1, ABCD4,
ARPC5L, GTF2A2, RPL7L1, SLC2A3, DCTN6, P2RX7, LGALS3BP, TNKS2, THAP9, SLC52A1, TTC9C, FLRT3, RAB3A, PNRC1, PGAP3, TCTA, HIBADH, GTPBP4, ZNF224, ZNF491, ABHD2, SYT1, AQP1, ZNF540, MRPL52,
LSM4, TIMM9, SCFD2, RUVBL2, RALGAPA1, RABGGTA, RPS16, HMMR, DMAP1, IREB2, CSNK2B, CBLL1, EXT1, XTBD1, SARNP, RAB18, ZNF629, FAM13C, MGAT4C, COX7C, CEP68, EYA1, TMEM116, ALDH7A1, HGF,
WIPF2, RAB7A, ZNF585B, DYRK1B, CIRBP, TSHZ1, INTS12, PCNA, RAB14, PIH1D2, LTV1, SLC25A36, GJC3, CELF3, E4F1, MRPS27, OVCA2, GEMIN6, PIBF1, NDUFAF4, PPCDC, BACH2, ZNF143, IPO8, RUNX1,
ZNF846, DCAF16, LEO1, BAZ2B, PLCXD3, CNOT4, PIGC, APOBEC3C, GMFB, NEK3, PIK3IP1, SNRPD3, CCDC9, ALKBH2, DMTF1, TIA1, SAMD14, ZNF790, VWA5A, HDDC3, BCDIN3D, MYH7B, MFAP1, LIX1L, SSR1,
S100B, THAP1, HSPA14, CELSR3, ARL1, ADAMTS4, PSMA3, CALU, LYL1, DNAJC19, MRPL40, BOLA1, MRPL50, ZWILCH, APH1A, ARHGAP18, DBF4B, PPP6C, HNRNPA1L2, TNIK, KLHL24, TMED7, CDC123, SLC30A5, RBM45,
NANP, DHX34, PIGY, ABCC5, RPS9, TMED1, FASTK, CCDC80, DNAJB12, ATP6V1E1, NOP2, PMS2, NHSL1, LRRN3, COPS3, FBXO46, MTRF1L, COX7A2L, BCL2L13, SENP7, DPY19L2, IPO4, DCTN3, HOXC10, MCM2,
CHCHD2, KPNA3, FAHD1, RPLP1, ATP6V0D1, MRPL46, SCN2B, MRFAP1L1, KIF21A, SLC39A1, RSF1, DBT, GMNN, RPL36AL, CREBZF, PRDM2, SLC12A3, TMEM208, NF1, MAPK14, ZNF709, CYB5D2, MRPL9, RPS6, ZNF3,
IER3, ZC3H15, CCDC47, CBX5, LZTFL1, ZNF549, PDIA2, CENPH, TPX2, ZFP1, ACAD9, STX16, TULP3, ZNF670, ZBTB3, ALG10, EIF3G, ALG1, PRKCSH, CIMAP1C, TBX2, ZNF274, SART3, CUEDC2, SLC36A1,
SNRNP27, TRMT61B, TMEM209, ZNF738, ACOT8, SPOP, KIAA0408, ZNF223, VKORC1, DRC9, ZNF285, ARL2BP, ZNF138, PDRG1, JMJD1C, PRKCZ, FBXO33, HBS1L, CCNG2, CCDC157, ELOVL5, GXYLT1, HJURP, MED29, RAB5C,
DPP8, SRP72, NCSTN, FARSA, SPOCK2, DHX38, OCEL1, HINFP, ATP2A2, CNGB1, SPTY2D1, QPRT, SBDS, RFC3, BCO2, INO80D, RND1, ZNF780B, FIG4, NDUFB5, TMX1, RNF31, RBM18, NSUN6, CARD9,
MON2, NSMCE1, EID2B, RHOC, USP3, TTC27, CDK7, HUS1, CEP164, ZNF256, CUL7, PIGM, COMMD4, ALG3, DNAJC7, ZNF461, RNF2, UQCRC2, COX7B, IRF9, CHERP, CADPS, WDR53, RPL32, XRRA1,
USPL1, COX6B1, ST6GALNAC5, ZNF219, NOAZFP, HERC1, TMED4, GTF2F1, MRPL28, FTL, TRUB1, ATN1, PGBD4, STARD4, GGT5, ZNF484, OXA1L, NMT1, PSPH, ZNF431, RRP12, PIN1, PLEKHH2, DPYSL2, SCAND1,
ZNF197, FTO, ATR, CSNK1G1, RRN3, RNF181, UBB, ZNF184, DNAJC30, CSGALNACT2, EIF4B, PIGO, ITGB1BP1, FXN, ZNF512B, BIVM, THYN1, PPARGC1A, THUMPD1, COQ10B, RPL30, RANBP10, TTC1, STOX2, ZNF708,
SF3B4, TCP11L2, KPTN, DLST, MTMR6, SNX17, TNRC6B, ETFDH, IQCE, ZNF772, PSMB2, ISLR, DAXX, CEP135, SLC38A9, AP2S1, CHD4, SACK1D, MRPL3, DCLRE1C, IFT70A, SDHD, NDUFA12, LMLN, GALK2,
LETMD1, DRG1, RNPC3, IFT140, ZNF879, HSPA1A, FAM120AOS, UBFD1, SAR1B, VPS35, GNPTG, COASY, ABHD13, PIK3R3, QRSL1, TRIM45, SYNGR4, SRGAP3, ACOX3, ACTB, RGS9, DCP2, ZNF286A, STRADA, MMAB,
ERCC5, ZBTB43, METTL3, INTS9, CHURC1, CLPP, HELZ, CBX1, TMEM169, DUSP12, KDM5A, MFSD11, ECHDC1, AAMP, DYNC1I2, RBL2, NUP43, MMS19, SLU7, PLEKHM3, RBMS2, RECQL5, TBC1D23, SLC25A44, ZNF248,
TRMT2A, TBCC, NCOA4, EZH2, TMEM18, CHSY1, ADAMTS5, GGA1, CTDSP2, IP6K2, ZSCAN20, RNF150, ZKSCAN4, HSCB, ZNF766, THAP6, TBP, CNIH4, LRRFIP2, IRAK1BP1, KBTBD6, IDH3B, CLNS1A, TAF1D, KRTCAP2,
PRPF38A, SLC38A7, NME1, ZMAT2, ADSL, TYK2, ZNF264, ZBED11, CLCC1, NUDT17, NUDT13, PPP1R10, ASNSD1, POLH, ANAPC2, OTOP3, ZNF91, CCT5, NAV1, TRAFD1, SAP18, IK, AP1G1, PSPC1, MAP1B,
NINJ2, RPS25, ZNF684, GCC1, RAD9B, WDR87, ZDHHC4, INHA, RNASEH1, MRPL16, GOLGB1, PEX12, PRPF3, PRIM1, NDUFS4, INTU, RFX3, RBM25, TESC, ING3, CPEB3, SCN2A, NAALAD2, HMGB1, MRPL44,
SRRM2, LSG1, GEMIN5, NAE1, HOXD8, DHX8, CYB561D1, CDC37, ZNF441, ZSCAN23, ZNF440, IGF2BP3, ZNF572, PSMD4, FOS, FOXRED1, LRWD1, ATF7IP, CRIPT, MTMR9, MED6, NPLOC4, NBR1, KIF18B, PPIL1,
INO80C, HCRT, PAFAH2, TYW3, ANAPC5, TMEM69, DZIP3, AGPAT4, POR, RNF41, FLAD1, FAM76B, ZNF24, CLSPN, RSL1D1, ZNF155, ZNF454, BCAS3, MRPL4, TSPAN31, TRIM26, DEF8, TMEM115, RPAP1, ACTR2,
PDSS2, ZNF528, TRIM27, TUFM, ZNHIT3, RBM28, KAT5, OGG1, STRAP, MRPS30, RNF25, POLR2J3, METTL2B, ZNF429, ZNF880, NR1H2, MUTYH, POP4, LMBR1L, SLC16A14, ZNF497, SDR39U1, HMG20A, UNK, ZNF804A,
TCP1, NDUFAB1, BIRC6, OS9, HLTF, PIGL, GMPPA, LOX, SYS1, P2RX6, HARS2, UBOX5, SOX2, RPS28, ANGEL2, CALCRL, PPP3CB, DPH1, MBNL2, EIF2D, PTRH2, NCAPH2, GALM, ATG4B, RDH14,
APOL2, DSTYK, PFDN6, GRM7, TAF1C, DRC4, PSMB3, ARID5B, HIRIP3, GINS3, L3MBTL2, RFC5, TMEM98, CDK17, FSIP1, ESF1, ZNF814, BUD31, NGRN, NOP10, ITPR2, RAP1B, ZNF205, POLG, SDAD1,
MUC1, POFUT3, GPATCH3, ABCB6, NDUFV1, IER2, PRKAB2, FIZ1, EXOSC3, TUBE1, GFER, RPS8, ZNF280D, DRC2, ALKBH6, ZNF573, PDCD11, SAXO6, NHLRC2, ZNF747, ERCC4, UBAP1, UBA5, EFCAB10, NBAS,
LLPH, MRPS21, SNRPD1, ACOT2, ACBD6, ZFYVE26, KPNB1, SHCBP1, MORN4, KLHL12, MTHFD2, ABLIM1, CWF19L1, FBXO28, DRG2, NCAPD2, DDX1, ZNF578, ZNF526, PPM1K, PPIG, ESRRG, NOC3L, ZNF577, RNF121,
HADHA, MED12L, PPHLN1, ATCAY, PTPN9, FEM1C, RNF111, GOLGA3, SCD, RPL26L1, HTT, FCF1, ZNF671, CARS2, CHUK, LRSAM1, NOL6, MAB21L1, ZNF562, SON, PILRB, LRCH3, HSP90AB1, ASB8, MRPS15,
SNX15, YTHDF2, GUF1, ATRX, CDON, RANBP6, IFFO1, RUVBL1, TAF1A, ZNF776, BUB1B, OTUD6B, MLLT11, COX6C, BCL7A, ESCO1, RGL2, SIRT4, ATAD3A, TSFM, NIPBL, MAFB, SNAPC5, CCDC89, TMEM161A,
GOLPH3, PDCD6, ADCK1, MRPL54, ZNF770, ABT1, LRRC4C, ZNF148, ATIC, APBB3, CHD6, SAMHD1, AGA, SCAMP1, MRPS17, KLHL25, SLC38A6, DDX46, NKX2-1, EXOSC2, MAGOHB, MRPS31, UTP15, MAB21L2, PSMC2,
KLF12, RNF4, DPH2, RINT1, SMYD5, VEZT, EXOSC8, RNFT2, MAP3K13, BRMS1, ZNF568, XAB2, HNRNPUL1, MRPL19, SV2A, WDR31, KIFC1, CLTC, TMCC2, RPL22L1, ARL6IP5, TAF11, TGDS, GPATCH2, LYN,
ARPC3, TMEM186, TEF, ERMP1, PRPF18, PHLDA1, NCEH1, PEX16, RPL15, PIGT, DDIT3, TBX3, SLC30A6, KIF3B, SERTAD4, ARPC1A, NTHL1, DHPS, ZNF85, FTH1, ELOVL6, COLEC11, CUL9, NUSAP1, TBR1,
GPHRA, ZNF680, GTPBP8, CWF19L2, RPS19, PHGDH, TTC32, NAPEPLD, MLF1, POLR2I, CORO2A, EMG1, RPS26, RPS29, DCXR, ACTR6, RBM14, FNTB, POLD2, METTL1, CPEB4, TMEM126A, PCDHA2, LGMN, RPH3A,
TMEM101, EEF1E1, GTF3C6, ARPP19, PUS7L, NME5, COMMD2, ARGLU1, GABPB1, SNRPB2, ZNF462, FOSL2, WBP2NL, CHRNB2, COMMD3, TMBIM6, MEGF8, CWC25, RABIF, YKT6, EXOC4, TCF7L2, AMBRA1, UCK1, FAM8A1,
PPP1R15A, CSE1L, MRPS18A, ZNF335, DPF3, GOSR1, JMJD4, FYCO1, EIF3E, POLE, ARMC8, DNAJC6, TLX1, ZNF30, RPP21, ETNK1, ST8SIA4, DPAGT1, SLC26A7, ACTL6B, GADD45G, SNRPA, CYP3A5, TMEM167B, EIF3L,
HIF1AN, COPS7B, ARMCX1, ATF6B, EXOSC1, HAUS5, FBXO31, SMCR8, CANT1, ZNF483, PTMA, SNX11, HES1, IPPK, CLSTN3, KBTBD4, NAPA, RPL38, CRTC1, ADAT2, SEMA6A, FAM13A, NSUN5, CLN3, ALS2,
CS, MRPS14, PRR13, CUTC, ZNF548, CCDC117, NUAK2, MRPL39, MRPS10, MTX3, DRAM2, BET1, CBFA2T2, POLR2H, ZIC4, TMEM126B, MED18, PHOX2B, RAB3C, RTTN, BCAT2, EIF2B1, UQCRH, PFDN5, YIPF3,
GTF2B, IBTK, AQR, ARL2, PTCD1, MAST4, CATSPERG, GTF2E1, TIMM44, MGAT2, GOLT1B, TSNAX, DNAJC27, FKBPL, INPP5J, RPTOR, RPS2, ZNF343, USP30, SF3A2, RPS3A, BCS1L, ZNF502, POP7, SETDB1,
AHCY, NME7, YOD1, LRRCC1, TDP1, NIP7, PSMB6, MDH2, SRP14, HSPB1, UNC5C, DNAJC12, TUT1, CCDC90B, MRPS28, EIF2S1, PPWD1, MAN2C1, GOPC, RBM19, MRPS16, DNAJC2, MRPL45, SAP30L, NDUFS8,
MFGE8, KDM4D, DISP1, HMGXB4, PSMB7, SLC25A3, USE1, METTL14, FGF9, LBH, RNF8, NOP16, DPY30, VCAN, PSAP, FAM185A, PLRG1, PCDH15, SCP2, EXOG, RHOB, SURF6, EHD3, NUP205, STC1,
ID1, SETD4, E2F6, FAM53C, ZNF140, PNPLA8, SUOX, ULBP3, ZNF229, SCO1, RBPJ, ACBD5, PHAX, ATG9A, MTO1, GCH1, POP5, AKR1E2, CDC14A, GTSE1, CDR2L, ZBTB6, LAPTM4B, KGD4, TOMM34,
TNIP1, MGAT1, VPS39, CCDC126, NHP2, E2F4, PROX1, KIAA1586, ATG16L1, DNTTIP2, ZNF785, TRMT112, ATF6, DIS3L2, FUCA2, PTPN18, SMG5, FOXM1, RIT2, ZMPSTE24, ZNF626, OSBP, CNST, POT1, NFU1,
POLD3, SCAMP3, TRIM41, SCN3A, ZNF625, ZNF283, ZNF627, ZMYM5, NDUFAF1, ASB16, RPS6KB2, TACO1, COG7, AASDH, MC1R, APLP2, PCDHGC3, VPS25, COMMD9, SIVA1, ZNF700, RPL37A, GTF2F2, FANCF, GTF2IRD1,
HSPA2, ACSL3, CDC23, GOT1, WDR81, DENR, CSDE1, NOLC1, DLD, ZNF530, CCNG1, JTB, DCAF5, ZNF689, MDM4, ZNF17, RAF1, EPDR1, ZSCAN21, WRAP53, HEMK1, TM9SF4, RAB3GAP2, TSPO, MORC3,
NDC80, LGALS1, BFAR, RFXANK, ADAR, SIRAL1, NEDD4, HSD17B12, SCOC, DCP1B, NUP214, RCL1, FGD4, CD46, DPP6, MED27, TPD52L2, BLOC1S1, MAD1L1, AKAP8L, STK16, TP53, CSAD, B2M, DAZAP2,
ZNF211, SUMO2, ZNF284, CENPA, CDK5RAP1, CSTF3, SMAD6, UBE2E1, NCOA3, NRAS, ZC3H7B, TMEM167A, LSM8, DPH3, XPNPEP3, RPS19BP1, PAK6, PSMA2, MRPL34, AP3M2, TRIP4, CCDC28A, NDUFA6, SNRPF, SLC7A11,
MRPL35, KIAA0753, LYSMD2, MC4R, FAM111B, AARS2, PEX19, BRD3, THEM4, ZNF350, NDST2, MEN1, SEC22B, DPM3, PSMD9, DLGAP5, ITPR1, ZSCAN22, WDR48, TAX1BP1, PTK2B, PRDM10, NELL1, KLHL3, DDX21,
HNRNPH3, TLR10, CHGB, TMEM109, PRKAG3, CDC16, AMN1, CCDC121, GTF3C2, GOLGA5, MTIF3, EEF1B2, VPS52, PYGO2, DUSP5, ADRB2, ACTN1, FKBP15, MSH5, TOPORS, MTHFD1, ULBP2, RPS7, PCDHB1, RPL31,
MRPL30, ZBTB26, CDK4, ZNF75A, VCP, CHD1L, VPS72, ZNF586, CLDN12, PSMD2, RWDD2B, OAT, LYPLAL1, RBM22, STX17, MTMR2, MCL1, SLC39A6, PUS1, NOB1, NELL2, CPEB1, YIPF4, RPS27A, POLL,
USP39, COX5B, BCL10, YME1L1, PPIH, AVPI1, CCDC150, HLX, ZNF92, GTF3C5, SRRD, ARV1

Study: PMID:25013753
